Organism: Homo sapiens
Source: Enrichr library ProteomicsDB 2020
Set type: proteins with high abundance in a cell line or tissue by mass spectrometry
Resource: https://www.proteomicsdb.org/

Genes (406):
ABHD12, ACAA1, ACAD10, ACAD8, ACADSB, ACO2, ACOT13, ACP2, ACP6, ACTBL2, ADAT1, AGR2, AHDC1, AKR1C2, AKR1C3, ALCAM, ALDH3A1, ALDH3A2, ALDH3B1, ALDH5A1, ALDH6A1, ALDH7A1, ALDOA, ANKRD22, ANXA1,
ANXA13, ANXA2, ANXA9, AP1S3, APEX1, APMAP, ARFRP1, ARHGAP39, ARL15, ASAH1, ATL3, ATP10D, ATP2B3, ATP5F1A, ATP5F1B, ATP5MG, ATP5PO, B4GALT1, B4GALT5, BARD1, BCAS1, BCL2L13, BCOR, C8orf82, C9orf43,
CALR, CAPN1, CAST, CASZ1, CBFA2T2, CCNYL1, CD9, CDC42, CDH1, CEP164, CES1, CHCHD2, CHP1, CHST14, CLDN4, CLDN7, CLIC3, CMTM7, CNNM4, CNPY2, COMT, COX5A, COX5B, CPD, CPNE2,
CS, CSPP1, CTBP1, CTNNB1, CTNND1, CTSA, CTSC, CTSD, CTSV, CYP1B1, CYP4F22, DAD1, DCD, DDOST, DDRGK1, DDX39B, DENND1A, DHRS13, DHRS3, DHRS7, DHRSX, DIABLO, DMAC2L, DMD, DNAJC19,
DNASE2, DOCK5, ECH1, ECHS1, ECI1, ELAPOR1, EPC1, EPDR1, EPHX1, ERG28, ERGIC2, ERGIC3, ERLEC1, ERO1A, ETFA, ETHE1, EVI5, EVPL, F11R, FAAP100, FAF2, FAHD1, FAM177A1, FAM20B, FAM3C,
FAM91A1, FBXO11, FCER1G, FDXR, FH, FHIP2B, FKBP2, FUCA1, FUCA2, G6PD, GAA, GALNS, GAPDH, GCSH, GDPD3, GGH, GLRX5, GLUD1, GNA11, GNAI1, GNAS, GNB1, GNG4, GNPTG, GNS,
GOLGA7, GOT2, GSR, GTF2IRD1, H6PD, HADH, HADHB, HAPLN1, HDHD3, HEXA, HIBADH, HIBCH, HINT2, HMGCL, HNRNPD, HNRNPK, HSD17B12, HSP90AA5P, HSPE1, HTATIP2, IBTK, IDH1, IDH2, IGF1R, ITFG1,
ITGB8, KDM6A, KIAA0319L, KRT1, KRT10, KRT13, KRT15, KRT19, KRT4, KRT7, KRT8, KRT9, LAMTOR1, LAP3, LARP6, LATS1, LDHB, LGALS3, LIN7C, LITAF, LMAN1, LMAN2, LMAN2L, LMTK2, LPCAT2,
LPCAT4, LRPAP1, LRRC8E, LYRM4, LYST, MAFK, MAL2, MAN1B1, MAN2B2, MANSC1, MB, MGST1, MIS12, MPZL2, MSLN, MST1R, MT-ATP6, MTCH2, MTRF1L, NCEH1, NCLN, NDEL1, NDRG2, NEFM, NENF,
NEU1, NHLRC3, NME3, NOL3, NONO, NPC2, NQO1, NR2F2, NUBPL, NUCB2, NUDT19, NUDT21, NUDT9, OAT, OCIAD1, OCIAD2, ORMDL2, P4HB, PACSIN3, PBXIP1, PCBD2, PCYOX1, PDGFD, PDIA3, PDIA6,
PDP1, PDPR, PDSS2, PDZD11, PEX13, PGD, PGRMC2, PHF12, PHF21A, PHLDA3, PI4K2B, PLXNA2, PMPCA, POFUT1, POFUT2, POLI, PON2, POP1, PPA2, PPIB, PPL, PPM1L, PPOX, PPT1, PRDX3,
PRDX5, PROX1, PRSS8, PSEN1, PSENEN, PSPC1, PTAR1, PTBP1, PTGES, PTGR1, RAB10, RAB14, RAB1A, RAB1B, RAB25, RAB2A, RAB39A, RAB5B, RAB6A, RAB7A, RABAC1, RCC1, RCN1, RCN2, RDH10,
RDH11, RDH14, REEP5, REEP6, REST, RGL2, RMDN1, RPRD1B, RTN1, RTN3, S100A10, S100A11, S100A14, SARS2, SCARB2, SCCPDH, SCIN, SCP2, SDC1, SEC11A, SEC22B, SEC61B, SELENOS, SENP6, SERPINB5,
SFT2D3, SGSH, SHQ1, SIK2, SIL1, SLC25A1, SLC25A11, SLC44A1, SLC44A2, SNX14, SOD2, SPATA20, SPCS3, SREBF2, SSR1, ST3GAL4, STARD13, STK11, STOML2, SUCLG2, SUMO1, SYNGR1, SYNGR2, SYNJ2BP, TACSTD2,
TALDO1, TBL2, TBX3, TDRD7, THAP2, THEM6, TIMM50, TIMM9, TM7SF2, TMCO1, TMED1, TMED10, TMED3, TMED4, TMED9, TMEM109, TMEM205, TMEM223, TMT1A, TMX1, TNRC18, TNRC6C, TOR1AIP1, TP53I3, TPCN1,
TPP1, TRANK1, TRAPPC6B, TRERF1, TSPAN13, TSPAN15, TTC13, TTC19, TTC21B, TXNDC5, TXNRD1, TXNRD2, UBL3, UFSP2, UGDH, UQCRC1, USP40, VAMP8, VAPB, VDAC1, VDAC2, VDAC3, VKORC1L1, VPS4B, XPNPEP3,
XRCC5, YARS2, YEATS2, ZBTB2, ZFPL1, ZNF292

Gene set: Lung NCI-H322M BTO:0004182 P003206
